ZSCAN20 (zinc finger and SCAN domain containing 20)
Homo sapiens, DoRothEA, low-confidence levels D and E

Confidence scale: A (highest, curated) to E (lowest, predicted from motifs or co-expression)

Confidence E, positive mode of regulation (105):
ZNF879, MEGF8, ZC3H13, MSANTD4, MTERF1, RGP1, HIF1AN, TRIM32, CHTF8, DCLRE1A, UTP14C, POLG, TRIM21, GANAB, RNASEL, TBCCD1, DCAF7, ZSCAN29, DYNC1H1, ZNF70, GLE1, DUSP18, MTO1, HEATR6, TRIM35,
NSD1, CTR9, RAG1, THAP1, CASP8AP2, ZBED6, MED1, TAF6, ZNF132, MGA, WDCP, TEX261, CCDC142, NME6, ERCC4, TIRAP, ZNF112, TP53BP1, SMCR8, JRKL, GGCX, MFAP3, ZNF561, MFAP1, ZNF234,
ZNF701, RNF169, ZKSCAN7, TRIP11, KLHL9, C14orf119, SH3BP5L, ZCCHC9, GIN1, PURA, ZNF619, CSNK1G1, ZNF526, TTI1, GTF2E1, ZNF41, TCEANC2, SNAPC3, METTL13, ZNF366, HPS3, ZKSCAN5, RBBP5, MTNAP1, FBH1,
DCTN1, STRIP1, ZFP3, EXOC7, HERC2, PGBD2, PEX12, CEP104, CHMP7, CEPT1, ZNF816, PANK2, YARS2, PEX26, ZNF2, LYSMD1, ZNF501, ZFP82, TOR1B, PHAF1, ZNF691, NMNAT1, MED20, ZNF646, NMT1,
HEATR5A, RNF214, POGK, SLC7A6OS, TTI2
